Transcription factor: Rreb1 (ras responsive element binding protein 1)
Species: Mus musculus
Database: DoRothEA
Confidence scale: A (highest, curated) to E (lowest, predicted from motifs or co-expression)

Confidence A, negative mode of regulation (14):
- Klk1b22 (kallikrein 1-related peptidase b22)
- Klk1b11 (kallikrein 1-related peptidase b11)
- Klk1b26 (kallikrein 1-related petidase b26)
- Klk1b1 (kallikrein 1-related peptidase b1)
- Klk1b24 (kallikrein 1-related peptidase b24)
- Klk1b8 (kallikrein 1-related peptidase b8)
- Klk1b3 (kallikrein 1-related peptidase b3)
- Klk1b4 (kallikrein 1-related pepidase b4)
- Klk1b16 (kallikrein 1-related peptidase b16)
- Klk1b5 (kallikrein 1-related peptidase b5)
- Klk1b9 (kallikrein 1-related peptidase b9)
- Klk1 (kallikrein 1)
- Klk1b21 (kallikrein 1-related peptidase b21)
- Klk1b27 (kallikrein 1-related peptidase b27)
